Disease: ossifying fibroma
Species: Xenopus tropicalis
Database: Alliance of Genome Resources disease annotations
Description: A bone benign neoplasm that is located in the mouth and results in an overgrowth of gingival tissue due to irritation or trauma.
Identifier: DOID:180
Synonyms: fibro-osteoma; OSSIFYING FIBROMA OF THE JAW; Ossifying Fibromas
Parent terms: is a fibroma; is a bone benign neoplasm; is a Bone Tissue Neoplasms
Evidence codes: IEA electronic annotation

Associated genes (1):
- men1 (menin 1): implicated via orthology, IEA based on Men1 (Mmu)
